Organism: Homo sapiens
Source: Harmonizome dataset CTD Gene-Chemical Interactions
Set type: chemical
Association: gene-chemical associations by manual literature curation
Measurement: association by literature curation

Genes (9):
- NFKBIA (NFKB inhibitor alpha)
- IL18 (interleukin 18)
- TNF (tumor necrosis factor)
- IL6 (interleukin 6)
- IL1B (interleukin 1 beta)
- RELA (RELA proto-oncogene, NF-kB subunit)
- NOS2 (nitric oxide synthase 2)
- MPO (myeloperoxidase)
- CASP1 (caspase 1)

Gene set: fraxinellone
Link: http://ctdbase.org/detail.go?type=chem&acc=C075391
